GO term: methylenetetrahydrofolate reductase (NADPH) activity
Species: Mus musculus
Database: Gene Ontology annotations
Description: Catalysis of the reaction: (6S)-5-methyl-5,6,7,8-tetrahydrofolate + NADP+ = (6R)-5,10-methylene-5,6,7,8-tetrahydrofolate + NADPH + H+.
Identifier: GO:0106313
Parent terms: is a methylenetetrahydrofolate reductase [NAD(P)H] activity
Aspect: molecular function
Evidence codes: IEA electronic annotation; IMP mutant phenotype; ISO sequence orthology; ISS sequence or structural similarity

Genes annotated directly (1):
- Mthfr (methylenetetrahydrofolate reductase): enables, IMP (part of tetrahydrofolate interconversion; occurs in cytosol) PMID:11181567; IEA; ISS; ISO
